Organism: Homo sapiens
Source: Harmonizome dataset GWASdb SNP-Phenotype Associations
Set type: phenotype
Association: gene-phenotype associations by manual GWAS curation
Measurement: genetic association by data aggregation from genome-wide association and other genetic association studies

Genes (39):
ADAM32, MYO16, CFHR3, ZMIZ1, TMPRSS15, PRDM11, GRM5, CNTNAP5, ALCAM, NUP62, OLA1, CES1, FBXO15, TIMM21, CCDC81, CACNB1, IFNGR1, ADAM23, KLF12, SNRNP48, ANKRD62P1-PARP4P3, ABCA4, POPDC1, RIMS1, TACC2,
ANK1, LOC440040, CHN2, C22orf31, CFH, NDUFB9, CEP152, MGST3, DOCK8, TOX2, PRKCA, CAMK1G, SNTG1, CORO7

Gene set: cns infection
Link: http://jjwanglab.org/gwasdb/gwasdb2/gwasdb2/go_trait/HP:0011450
